InterPro Predicted Protein Domain Annotations
Organism: Homo sapiens
Source: Harmonizome
Protein domains predicted for gene products based on sequence similarity to known domain signatures

HNRNPK (ROK, N-terminal)
GGNBP2 (Gametogenetin-binding protein 2)
ABCB1 (Multidrug resistance protein 1)
S1PR5 (EDG-8 sphingosine 1-phosphate receptor)
CCT5 (T-complex protein 1, epsilon subunit)
SFRP2 (Secreted frizzled-related protein 2)
SHROOM1, SHROOM2, SHROOM3, SHROOM4 (Shroom family)
TCF7L2 (Transcription factor 7-like 2)
ALAS1, ALAS2, GCAT, SPTLC2, SPTLC3 (Aminotransferase, class-II, pyridoxal-phosphate binding site)
SMIM8 (UPF0708 protein C6orf162)
SEC11A, SEC11C (Peptidase S26A, signal peptidase I, serine active site)
CYP2J2 (Cytochrome P450, E-class, group I, CYP2J-like)
PLPPR4 (Lipid phosphate phosphatase-related protein type 4)
PBDC1 (Yst0336-like domain)
TOMM20, TOMM20L (Protein import receptor MAS20, metazoan)
HLTF (Helicase-like transcription factor)
CYP2D6, CYP2U1 (Cytochrome P450, E-class, group I, CYP2D-like)
MMAB (Adenosylcobalamin biosynthesis, ATP:cob(I)alamin adenosyltransferase-like)
XPC (Rad4 beta-hairpin domain 1)
OTUB1 (Ubiquitin thioesterase OTUB1)
HSF4 (Heat shock factor protein 4)
RBPJ, RBPJL (LAG1, DNA binding)
ICAM1, ICAM2, ICAM3, ICAM4, ICAM5, VCAM1 (Intercellular adhesion molecule/vascular cell adhesion molecule, N-terminal)
IGFBP1, IGFBP2, IGFBP3, IGFBP4, IGFBP5, IGFBP6 (Insulin-like growth factor-binding protein family 1-6, chordata)
TPK1 (Thiamin pyrophosphokinase, catalytic domain)
MRPS28 (Ribosomal protein S28, mitochondrial)
TREH (Glycoside hydrolase, family 37, conserved site)
RPS9 (Ribosomal protein S4/S9, N-terminal)
KLHL6 (Kelch-like protein 6)
FITM1, FITM2 (Fat storage-inducing transmembrane protein)
